Organism: Mus musculus
Source: Alliance of Genome Resources disease annotations
Evidence codes: IEA electronic annotation; TAS traceable author statement

Associated genes (12):
- Ca2 (carbonic anhydrase 2): implicated via orthology, IEA based on CA2 (Hsa)
- Clcn3 (chloride channel, voltage-sensitive 3): implicated via orthology, IEA based on GEF1 (Sce)
- Clcn4 (chloride channel, voltage-sensitive 4): implicated via orthology, IEA based on GEF1 (Sce)
- Clcn5 (chloride channel, voltage-sensitive 5): implicated via orthology, IEA based on GEF1 (Sce)
- Clcn7 (chloride channel, voltage-sensitive 7): implicated via orthology, IEA based on clcn7 (Dre)
- Csf1 (colony stimulating factor 1 (macrophage)): implicated, TAS (Csf1<op>) PMID:1887865 | implicated via orthology, IEA based on Csf1 (Rno)
- Ghr (growth hormone receptor): marker via orthology, IEA based on Ghr (Rno)
- Lrp6 (low density lipoprotein receptor-related protein 6): implicated via orthology, IEA based on LRP6 (Hsa)
- Lrrk1 (leucine-rich repeat kinase 1): implicated, TAS (Lrrk1<tm1.1Smo>) PMID:23526378
- Mitf (melanogenesis associated transcription factor): implicated, TAS (Mitf<Mi-Or>) PMID:7495310
- Plekhm1 (pleckstrin homology and RUN domain containing M1): implicated via orthology, IEA based on PLEKHM1 (Hsa)
- Slc4a2 (solute carrier family 4 (anion exchanger), member 2): implicated via orthology, IEA based on SLC4A2 (Hsa)

Further genes annotated to more specific terms (12):
- Lrp5 (low density lipoprotein receptor-related protein 5)
- Atp6v0a1 (ATPase, H+ transporting, lysosomal V0 subunit A1)
- Csf1r (colony stimulating factor 1 receptor)
- Tcirg1 (T cell, immune regulator 1, ATPase, H+ transporting, lysosomal V0 protein A3)
- Ccdc154 (coiled-coil domain containing 154)
- Tnfsf11 (tumor necrosis factor (ligand) superfamily, member 11)
- Snx10 (sorting nexin 10)
- Tnfrsf11a (tumor necrosis factor receptor superfamily, member 11a, NFKB activator)
- Atp6v0a2 (ATPase, H+ transporting, lysosomal V0 subunit A2)
- Ikbkg (inhibitor of kappaB kinase gamma)
- Ostm1
- Atp6v0a4 (ATPase, H+ transporting, lysosomal V0 subunit A4)

Disease: osteopetrosis
An osteosclerosis that has material basis in lack of bone resorption which results in abnormally hard and brittle bones.
Identifier: DOID:13533
Synonyms: Albers Schoenberg disease; Albers Schonberg Disease; Albers Schönberg disease; Congenital Osteopetrosis; marble bone; Marble Bone Disease
Parent terms: is a osteosclerosis
Child terms with annotated genes: CSF1R-related brain malformation and osteopetrosis (1); Worth syndrome (1); ectodermal dysplasia and immunodeficiency 1 (1); autosomal dominant osteopetrosis 1 (1); autosomal dominant osteopetrosis 2 (1); autosomal recessive osteopetrosis 5 (1); autosomal recessive osteopetrosis 8 (1); autosomal recessive osteopetrosis 3 (1); autosomal recessive osteopetrosis 1 (5); autosomal recessive osteopetrosis 2 (1); autosomal recessive osteopetrosis 4 (1); autosomal recessive osteopetrosis 6 (1); autosomal recessive osteopetrosis 7 (1)
